candidiasis
Homo sapiens, Alliance of Genome Resources disease annotations

An opportunistic mycosis that involves fungal infection of the mouth, throat, skin, scalp, vagina, fingers, nails, bronchi, lungs, heart and brain by Candida species, of which Candida albicans is the most common. Systemic Candida infections are usually confined to severely immunocompromised persons.

Identifier: DOID:1508
Synonyms: candidiases; disseminated candidiasis; moniliases; moniliasis
Parent terms: is a opportunistic mycosis
Child terms with annotated genes: chronic mucocutaneous candidiasis (7); vulvovaginal candidiasis (2)
Evidence codes: IAGP association of genotype and phenotype; IDA direct assay; IEA electronic annotation

Associated genes (44):
- RRAGC (Ras related GTP binding C): implicated via orthology, IEA based on RagC-D (Dme)
- IL33 (interleukin 33): implicated, IDA PMID:22661085
- ANP32B (acidic nuclear phosphoprotein 32 family member B): implicated via orthology, IEA based on Mapmodulin (Dme)
- CHIT1 (chitinase 1): implicated, IDA PMID:27056270; IAGP PMID:27056270
- ELOA (elongin A): implicated via orthology, IEA based on EloA (Dme)
- UBXN4 (UBX domain protein 4): implicated via orthology, IEA based on CG8042 (Dme)
- LTF (lactotransferrin): implicated, IDA PMID:17922408
- SMAP1 (small ArfGAP 1): implicated via orthology, IEA based on CG8243 (Dme)
- SKP1 (S-phase kinase associated protein 1): implicated via orthology, IEA based on SkpB (Dme)
- DHX36 (DEAH-box helicase 36): implicated via orthology, IEA based on Rhau (Dme)
- ARPC5L (actin related protein 2/3 complex subunit 5 like): implicated via orthology, IEA based on Arpc5 (Dme)
- FUT7 (fucosyltransferase 7): implicated via orthology, IEA based on FutA (Dme)
- TRMT6 (tRNA methyltransferase 6 non-catalytic subunit): implicated via orthology, IEA based on Trmt6 (Dme)
- SMAP2 (small ArfGAP2): implicated via orthology, IEA based on CG8243 (Dme)
- PRKD3 (protein kinase D3): implicated via orthology, IEA based on PKD (Dme)
- ARPC5 (actin related protein 2/3 complex subunit 5): implicated via orthology, IEA based on Arpc5 (Dme)
- ANP32E (acidic nuclear phosphoprotein 32 family member E): implicated via orthology, IEA based on Mapmodulin (Dme)
- FTH1 (ferritin heavy chain 1): implicated via orthology, IEA based on Fer3HCH (Dme)
- ANP32A (acidic nuclear phosphoprotein 32 family member A): implicated via orthology, IEA based on Mapmodulin (Dme)
- FUT6 (fucosyltransferase 6): implicated via orthology, IEA based on FutA (Dme)
- PRKD2 (protein kinase D2): implicated via orthology, IEA based on PKD (Dme)
- FUT4 (fucosyltransferase 4): implicated via orthology, IEA based on FutA (Dme)
- SEC13 (SEC13 homolog, nuclear pore and COPII component): implicated via orthology, IEA based on Sec13 (Dme)
- FTL (ferritin light chain): implicated via orthology, IEA based on Fer3HCH (Dme)
- PTX3 (pentraxin 3): implicated, IAGP PMID:30275011
- SDHAF4 (succinate dehydrogenase complex assembly factor 4): implicated via orthology, IEA based on Sirup (Dme)
- ANP32D (acidic nuclear phosphoprotein 32 family member D): implicated via orthology, IEA based on Mapmodulin (Dme)
- FTMT (ferritin mitochondrial): implicated via orthology, IEA based on Fer3HCH (Dme)
- FUT3 (fucosyltransferase 3 (Lewis blood group)): implicated via orthology, IEA based on FutA (Dme)
- ANP32CP (acidic nuclear phosphoprotein 32 family member C, pseudogene): implicated via orthology, IEA based on Mapmodulin (Dme)
- SMARCE1 (SWI/SNF related BAF chromatin remodeling complex subunit E1): implicated via orthology, IEA based on Bap111 (Dme)
- FUT9 (fucosyltransferase 9): implicated via orthology, IEA based on FutA (Dme)
- EIF4E1B (eukaryotic translation initiation factor 4E family member 1B): implicated via orthology, IEA based on eIF4E4 (Dme)
- PRKD1 (protein kinase D1): implicated via orthology, IEA based on PKD (Dme)
- RRAGD (Ras related GTP binding D): implicated via orthology, IEA based on RagC-D (Dme)
- ELOA2 (elongin A2): implicated via orthology, IEA based on EloA (Dme)
- FUT5 (fucosyltransferase 5): implicated via orthology, IEA based on FutA (Dme)
- FTH1P19 (ferritin heavy chain 1 pseudogene 19): implicated via orthology, IEA based on Fer3HCH (Dme)
- EIF4E (eukaryotic translation initiation factor 4E): implicated via orthology, IEA based on eIF4E4 (Dme)
- ARF6 (ARF GTPase 6): implicated via orthology, IEA based on Arf6 (Dme)
- CCT2 (chaperonin containing TCP1 subunit 2): implicated via orthology, IEA based on CCT2 (Dme)
- FTHL17 (ferritin heavy chain like 17): implicated via orthology, IEA based on Fer3HCH (Dme)
- HHEX (hematopoietically expressed homeobox): implicated via orthology, IEA based on HHEX (Dme)
- NUP43 (nucleoporin 43): implicated via orthology, IEA based on Nup43 (Dme)

Further genes annotated to more specific terms (9):
- CLEC7A (C-type lectin domain containing 7A)
- CXCL8 (C-X-C motif chemokine ligand 8)
- IL17F (interleukin 17F)
- IL17RA (interleukin 17 receptor A)
- IL17RC (interleukin 17 receptor C)
- MAPK8 (mitogen-activated protein kinase 8)
- MBL2 (mannose binding lectin 2)
- STAT1 (signal transducer and activator of transcription 1)
- TRAF3IP2 (TRAF3 interacting protein 2)
